Gene set: nucleus (part 1 of 3)
Species: Homo sapiens
Database: Harmonizome dataset LOCATE Predicted Protein Localization Annotations
Description: A membrane-bounded organelle of eukaryotic cells in which chromosomes are housed and replicated. In most cells, the nucleus contains all of the cell's chromosomes except the organellar chromosomes, and is the site of RNA synthesis and processing. In some species, or in specialized cell types, RNA metabolism or DNA replication may be absent. (Gene Ontology, GO_0005634)
Link: http://locate.imb.uq.edu.au/searchpages/HumanGO:0005634.shtml
Set type: cellular component
Association: protein-cellular component associations by sequence similarity to localization sequences
Measurement: association by computational motif search

Genes (7325):
CNPY4, SZT2, DCAF5, TEX56P, OBI1, PALM3, JMJD1C, RUNX3, NUDT16L2P, SIGLEC11, ZMYM6, FAM131C, GLE1, CCDC38, PRDM8, MAFB, BTBD9, DHX34, TSHZ2, UTF1, TANC1, C22orf39, GBX2, TSLP, MIXL1,
DTX3, DCANP1, DLX6, MLLT6, LOC285299, DUX4L6, CHMP4A, LOC149351, FBXO33, ARID4A, HMGXB4, RCHY1, EP400P1, TMEM141, GTF2B, FAM90A9, WDR25, AGFG1, SMCHD1, SIPA1L2, BAHCC1, SIN3A, NKRF, RFWD3, SOX7,
CYSRT1, CENPI, ALMS1, ZC3H14, AMFR, VGLL3, MTA1, KRT6C, MCM8, CACNB4, TRIP4, LIMCH1, ATF3, BOP1, NR1I3, LOC643441, DOCK8-AS1, CABP4, DEFB114, KLHL5, BMAL2, ZNF280C, ZFP30, LOC51145, SYCP3,
MACROH2A2, FBLL1, MTX1, CRYGB, FBXW7, DKFZP451A211, ENO4, BCOR, ZNF770, TAF1, FEZ2, CORO6, MYCLP1, ZNF394, SPEM1, ZNF469, RCL1, SPATA2L, LOC644893, SOS1, LOC646179, TATDN2, RBL2, CAPZA2, ZNF19,
ZNF577, PJA1, FAM153B, ARHGEF11, XRCC5, SPDEF, CCDC117, CUX1, SETD1B, KDM3A, NUDT18, PRR13P5, BLM, MAP3K6, KLHDC4, APTX, PKIA, IGLL1, SETD4, LOC642852, MADD, CFAP144, PVRIG, AGAP7P, KRT80,
HNRNPUL1, BRD9, STK33, CENPC, MACROD1, GARIN5A, RSL24D1, FYB1, POLR1A, TLE2, MUSK, E2F6, MUCL3, MDFI, SPACA9, KLF17, ARMC1, TRIM63, TEKT3, DYDC1, PACS1, IKZF5, MYEF2, ADAR, TLE4,
POGK, LOC440982, HOXA2, PDLIM4, AVPI1, SACK1B, TOPAZ1, TMEM51-AS2, LSM4, NBPF7P, ZBTB18, EID1, AIF1L, FAM217A, PPIP5K2, NHERF4, BABAM1, HHEX, GTPBP4, CCDC88A, STON1-GTF2A1L, NUDT5, TIGD2, PPEF2, SLC67A1-AS,
HMGN1P21, ZNF101, UBFD1, NAA80, KIZ, ZNF106, BACH1, HEY2, TNNI3, FBXO24, RECQL5, XAGE3, EN1, PRM2, EP300, MAST3, YTHDC1, UBQLN2, CLNK, ZDHHC18, COMMD10, ARNT, PSG7, HNF1B, ZSCAN30,
PROSER3, ATRAID, LOC284577, ZNF829, METTL27, GPRIN2, NAV3, POLR3GL, OSBPL6, ZNF852, MAD1L1, LMCD1, H3Y2, UBAP2, SHANK1, SNRPG, RPL26L1, CFAP418, MPDZ, CARS2, TRMT13, TFE3, TRIM50, TRIM73, SPATA31D1,
DYRK3, H3P16, HMGXB3, OLIG2, HORMAD1, DNM3, SNTA1, ANXA3, METTL14, RNF183, PRPF4, RNPEP, PPP1R8, NSUN5, RBMX2, DDIT4, IFFO2, LHX1, FAM90A20, TTC32, SRGAP3, SUV39H1, TRIM11, AP5Z1, NR2F1,
FAM43A, RNFT2, TRO, QKI, NPIPA3, ZNF133, KMT2E, CCP110, ZNF555, LOC643675, BAHD1, ZNF217, PBXIP1, TCF15, ZNRD2, TFPT, PMS2, CCDC80, NKX2-2, MEF2D, CCDC191, NOS1, TEAD2, LINC01128, CDRT15P2,
SAMD14, HOXC13, PODNL1, DQX1, CCDC6, LOC541473, SCAF8, LINC00960, SSX7, ARHGEF5, ETV5, MANF, SCAND1, SNX33, DGKK, ITPKC, PARG, HYCC1, TAGLN2, PUM3, CHCHD2P9, NEFM, ARHGEF39, SAE1, ERF,
KRT84, MEF2B, LINC00313, JMJD4, MARCHF3, TCL6, SMYD2, PCSK6, H3Y1, RP9P, THRAP3, SNAI2, GCNA, LYLDT1, EED, REV1, CERCAM, TBX10, CDR2, DMWD, LINC00520, LINC01548, BRINP1, TNIP2, BRF1,
ZCCHC17, EXPH5, KMT2B, G3BP1, COL17A1, HNRNPH1, EMD, MTCL1, H4C1, CSRP1, SNRPD2P1, JDP2, SMIM45, BIVM, ETAA1, HGH1, MPP3, FOXP4, TFAP2E, CCND3, ISG20L2, WWC2-AS2, TRIM64, YBX2, TENM3,
KLHL18, OFCC1, RSPO2, SNX20, LOC441454, KIAA1549L, ZNF266, ETV3, ZNF691, MIER1, SOCS6, CTTNBP2NL, ZBTB44, RGS20, DUX3, DUX4L15, FOXK2, SLAIN2, MBD4, MSX1, ZBED1, PACSIN3, TXNL4A, MLKL, ZNF821,
ZNF543, CCNB1, CCDC158, NCBP3, BCLAF1, HERPUD1, CKAP2, MED22, LINC00304, XTBD1, PKN1, CLSTN1, SPDYE3, MTMR2, EYA3, TEDC2, CHD1L, CDK17, SAMSN1, DGCR6L, CFAP95, DCX, E2F8, GMIP, COPRS,
YY2, CT62, CATSPER2P1, PTAR1, PGBD4, RGS3, DDX49, SMARCA2, TCF4, LRRC74B, PBX4, ZNF420, COMMD9, TRAK1, FBXO3, SESN1, RPS26P31, FAM170A, NRIP3, FASTK, VWA5B1, ZZZ3, KATNAL2, UBE2O, CEP126,
MOV10, NUCKS1, RPL18A, DPRX, RBM46, RBM7, ZFYVE19, KSR1, EPS15, INO80D, ZNF749, ZSCAN10, ADGB, TBC1D12, LOC400768, ZNF432, MGMT, POLR2J2, MCTP1, UBR5, CILK1, GTF2H1, FADD, LOC646853, PYCR1,
ATP2B1-AS1, LOC113230, LIMS1, UNKL, CAMK2B, TOX, ZNF787, CHCHD1, ANXA10, BANP, FEN1, LMO2, CDK13, AP1AR, B4GALNT3, PNMA8A, ZNF551, SNW1, PDCD7, SLC9A5, MYOZ3, EIF4G3, LLPH, RPL6P19, MBTD1,
ZC3H11D, NAA10, ATF7, DNMT3A, DACT3, RNF224, MAP1A, HSF4, TCP10L, NUTM2G, BNIPL, RIPOR2, TBC1D15, NACA4P, SMARCA5, DACT2, CDC25B, CEP43, KRT79, RARG, PEAK1, DGCR6, MSS51, TRIM9, ATOH7,
VENTX, TRAF7, OTUD3, RTF1, TRPM3, CEP250, RIMS2, MAPK8IP1P1, LOC645485, ARLN, DPPA2, RBM14-RBM4, KNSTRN, ARHGAP26, PPIE, ZNF780B, STAG1, ARID1B, DLX5, SIPA1L1, GLCCI1, DENND2C, INTS1, CELF4, PHF21B,
SPANXN1, CT45A5, COA6, RNF6, LOC441488, VPS8, CDK9, WNK3, KRT24, TADA2B, RELB, MAP3K20, C8orf44, MLH3, DENND5A, LOC643355, WWC1, SPEF2, SMOC2, ERC1, ING1, SPTBN5, CPSF1, SLX9P1, POC5,
ANKRD62, SNX29P1, LINC00242, USP43, DUXA, ORC3, LSR, SOX18, GEMIN7, ZNF550, ZNF230, RPL12P8, SRARP, ZRANB1, SUCO, SCLT1, MAPK4, ZNF793, SH3KBP1, TCEAL2, CT45A3, MAP2, ZBTB35, GNAS, ZNF837,
PRPF38A, TRAPPC14, RPS28P3, JCAD, SMYD3, WDFY4, ZNF521, TTLL6, TIMELESS, CCSER2, SUGT1, ZCCHC7, CDC42BPA, CCNE1, SLTM, HSH2D, PURA, DUSP7, BCAR1, COPS9, RGS12, TCF25, NKX2-6, NDN, ZNF776,
AHRR, PHLDA1, PHF6, LARP1B, PPM1M, DEDD, UHRF2, NOP56, CCDC32, CRACR2B, ATXN1, SIRT1, MAP3K3, MKI67, TRPT1, ZNF777, ARHGEF25, KIAA1328, MYOG, HNF4G, TESK1, MIA2, CLK1, LINC01547, POLR2K,
MIER2, MICAL2, ARHGAP42, JMJD6, SUZ12, TEX35, IGDCC4, XPC, CYP2AB1P, IFITM2, FILIP1L, TTLL3, MKNK1, CACUL1, SRSF9, CCNA2, MTSS1, TPGS1, PHF20L1, TGFB1I1, ZNF584, RMI2, GFI1, RTN2, CTAG2,
ITPRID1, TAB1, FBXL9P, PHC1P1, ZNF253, EPC1, APC, GGA1, SPOCD1, C19orf81, JADE3, EXO1, G3BP2, RPP38, MAP1B, ZNF32, DNAJC30, RIF1, MEF2C, DHX16, PRRX2, EIF4EBP1, OGFR, KIF3B, BCORL1,
FBXO34, TXLNG, E2F7, FLJ32790, BCL2L10, CLEC4G, NFASC, PTPRR, TRUB1, KCTD16, CCDC17, RPH3A, LMX1B, SRY, SH2D2A, CIMIP7, NGEF, ESR2, UPK3B, RBM44, EIF4EBP2, HORMAD2, ISG20, SOHLH1, ZNF433,
FAM47C, ZSCAN5B, C20orf202, PAK4, RIBC1, SYNC, MNX1-AS1, DDX47, SPATA46, TMLHE, LARP6, PHF13, LOC390760, TDP1, ZBTB1, CCNI2, NIN, ZNF536, ZMYND12, NYAP2, PHF3, PNMA2, CHD9, CCER2, CENPT,
PDCD5, DAZL, TROAP, SWI5, TEKTIP1, ASCL1, ZNF282, RNF223, SHOX, THAP8, NUCLEOLIN, FARP1, NBPF11, RAD52, BORA, DAZAP2, MAPK15, DLGAP5, C16orf86, TCEA3, FNDC4, CCDC88C, LINC00467, CWC25, SHISA6,
YEATS2, ZNF43, SUPT20H, SHC3, LOC642643, YTHDF1, DIP2B, WRAP53, REM2, NUP214, ZFP90, EBF2, CDC26, SMIM17, ZNF574, KNOP1, PHF8, SH2D4A, CNOT7, GTF2F1, CCDC170, WDTC1, SOX21, EEF2K, TRIM13,
POU5F1P4, ZNF519, MARCHF7, MAF, NEURL1, CCDC82, TIA1, ZNF222, RFC3, CTDSP1, NEUROG1, RNPEPL1, PARP11, SMC5, CHD1, TRNP1, ACD, PPP1R35, PWWP2A, PRR19, PURG, MUC4, NRCAM, FRMD8, TRIM60,
MID1IP1, CASP7, CEP128, EXOC8, POM121L2, TCF7L1, DYDC2, SMC1B, TBC1D10C, CCDC18, TRAF3, FOXD4L5, XRCC6, HSBP1, MAFF, N4BP2L1, ZNF516, DHX57, SNHG17, RPAIN, KRT8, PPFIA2, NHS, SCARA3, BLOC1S5,
ZNF609, ATOSB, PNN, ZNF132, NBPF8, ZMYM2, PROP1, PLEKHG4, MIR7-3HG, LSM7, CTDP1, DNPEP, LYSMD1, ST7L, ZC3H11B, HAUS6, USP53, MARK2, TLX3, PRDM5, PSMB11, MARCKS, GOLGA8B, RFX6, LINC02693,
NRBF2, BAZ2A, PITPNM2, TBC1D4, MBD2, UPRT, TRIM4, HBS1L, MAP3K19, ZNF667, TEF, EPB41L1, LOC644727, RBPJL, TICRR, INO80B, RANBP3L, LSM5, RHBDF2, H3C13, CHMP2A, RPL29P32, ADNP, CXCL16, KLHDC10,
PCBP4, CEP135, NELFCD, RBM47, MZT2A, ZNF333, PRR5, FOXF2, NR4A1, CREB3L1, SMG1, PILRB, BEX2, SVIP, RASGRP1, ZNF608, ZSCAN21, ZNF337, ARFGAP2, CASC16, KRT23, METTL3, SETDB1, ZFPM1, ZNF623,
ZNF785, RPS28P6, ZFY, NTM-AS1, ARHGEF10, YAP1, ZNF404, TCP10L3, NSMCE4A, JAKMIP1, CFAP65, DDX20, PDX1, HHIP, GATA2, ZSCAN5A, FSIP1, PRKD1, ZNF30, LINC00305, FAM184A, CHMP6, C1orf216, POU5F1B, COMMD8,
AIM2, ELAC2, GATAD1, GINS1, RUNX2, TRIM24, SPATA6L, DHX9, MSANTD2, GLIS2, RPS6KB2, LOC728660, SPZ1, TOP2A, MSL1, CPEB4, TRMT61A, RORA, CCDC9B, POLM, XBP1, PPP1R9B, SF3B2, ZNF652, OSR1,
DUX4L1, PRUNE1, PHF1, NOXA1, MCM7, ZNF157, HOXC4, HELLS, COPE, YWHAH-AS1, RPS9, EXOSC8, CSPP1, SNCA-AS1, BCL11B, SENP7, EXOC3L1, DR1, RARA, ISM1, H3-5, MESP1, ZNF628, TLK2, LIMA1,
NTMT1, EIF2S1, POLL, CFAP126, PRR12, ZNF438, ZNF786, ADGRA3, FOSL1, RBMS1, SBF2, CNOT12, PUM1, GCSAM, ELK3, RPL6P20, PDCD4, CDY1, CAMLG, SH3GLB2, HOXB3, RBM8A, MCPH1, TFCP2L1, PRIM2,
STUB1, ZMIZ2, LYL1, GRTP1, GPSM2, FBRSL1, TTC7A, GIGYF1, HMGB3, PRPF40A, ADD2, TMC2, LARP1BP1, IQCN, C17orf100, MAP4K4, RRAS, MYO16, ZNF765, FAM81A, IQCE, DACH2, MAMSTR, FBXL7, RNF123,
ZNF16, MAP4, NCF1C, H2AC1, CHORDC1, PRICKLE4, MAP3K14, VASH2, CGN, PAX7, RAP1GAP, CLK3P1, ZFP2, KLF12, YJU2, SRCAP, H2AC20, ARGLU1, SSX4B, COX20, YTHDC2, TMCC2, ERCC6L2, RAPGEF1, EMX1,
PA2G4, SIPA1, GRB7, HIRIP3, JPH3, CCDC74A, ZNF491, TSACC, DCAF10, TIFAB, FAM161B, BRD10, PEG10, ATXN2, GLI2, KIR2DS4, C4orf54, EIF3LP3, COL4A2, ZBTB7C, HOXA10, TSC22D4, ALG1L6P, LOC645645, UNC119,
AKAP8, MAK, SOS2, ING2, RPS27, POLR3A, GOLGA1, HIP1R, KEAP1, NRG3, SYNPO, LOC643630, CREB3, RBM10, VWA3A, SAMD10, AFDN, KRTAP10-9, SMYD1, GLIS1, VCX3A, ATP10A, TUBGCP2, NPHP4, ITGB1BP1,
RBM43, AKAP7, PRMT2IP, KMT2D, COMMD7, RFLNA, ZNF554, OSBPL7, DSCR9, CDCA5, HOXB7, SASH1, BATF2, CRYGN, POU6F1, DDI2, PMAIP1, PPRC1, SH3RF1, BLTP1, LOC642929, LCORL, PRR3, STRN, LRTM3,
DDX10, R3HCC1L, AIFM1, DEPDC1, TTTY8, LRP10, FGD1, ERC2, TBC1D14, LSM12P1, PCYT1A, PITX3, HOXD1, MYEOV, BORCS5, LINC01118, IRF2, ZSCAN23, SLU7, TRPS1, PRDM7, TBX5, ATXN7L3, BMI1, XPO5,
UBE2C, LOC646767, LIN28B, SMARCC2, OCIAD1, KIF16B, FAM131B, FBXO16, ZNF418, MAGEB17, MACO1, KSR2, MTMR1, NCAPH, DAZ2, GOLGA6C, SLX4, RAB3IP, FAM194C, RBM18, KAT5, SP3, NIFK, PIAS4, SLC35E2A,
RMDN3, MRTFA, RPL23AP82, ZC3H4, TCFL5, ELL2, ARHGAP23, KAZN, SPEM2, SPAST, JADE1, SPRED2, C1orf52, AEBP2, SNRPA, AP3S2, PYGO1, MAST2, JRKL, PYGO2, MAP3K13, SP100, DCAF15, DNAJC6, GATA1,
RRS1, PHACTR4, ATG16L1, TBX20, SLC26A1, CTIF, ZXDB, PRR5L, MESP2, GRAMD1C, USP35, TRAF5, PAX3, SETSIP, ZNF488, ZNF322P1, KANSL2, ZNF430, ZCCHC14, LIX1L, MUSTN1, CLIP1, RTL10, UNCX, VGLL4,
LINC01116, TNNT1, EIF4ENIF1, ZNF3, GAB2, DOCK6, ZNF470, RASGRP4, SCML4, CEP57, USHBP1, FAM74A3, RSL1D1, XAGE1B, RGS10, SCRT1, HMGN4, RASSF2, PARP14, INTS13, UTY, POLR3C, AGGF1, CCDC51, PRDM16,
TXNDC8, VASP, NFATC2IP, NLE1, RNF113B, PIK3R6, NR5A2, PPP1R2P1, CELF6, RABGEF1, ZNF300, ZNF317, FBXO46, DMRTC1, EFS, VPS72, FILIP1, TXNL4B, DNAJC1, ASB18, CTAG1B, LAMTOR5, KIF7, KDM4C, FAM221B,
FAM86B2, HHLA1, MTF2, ZNF229, FAM107A, CHMP1A, FAM167A, TESMIN, FOXO1, CAMTA2, CEP170, CASP8AP2, TH, RBMY1HP, RSPH3, PHF23, KAT2B, RBAKDN, H2AZ2, RAMAC, YDJC, MASTL, CNST, PRICKLE3, ZNF7,
GMEB2, NOVA1, KDM1A, MAP2K7, CASKIN1, KRT12, ASPM, AKIRIN1, CBY2, DOK5, TBC1D1, CARD19, SLC7A6OS, S100PBP, CEBPE, NAP1L1, DCLK3, NRG1, CFAP97, NELFE, GAS2L1, SAV1, LOC442446, TSEN34, CRMA,
CRNKL1, ZNF771, ING5, GRAP2, EHBP1L1, LSMEM1, SUZ12P1, PCMTD2, ZMYND19, FAM90A5, FOXK1, ARRB2, ZNRF4, YPEL1, AFF1, LMO7, TBC1D22A, KLF10, HOXC10, CCDC28A, ZBED2, TAF8, CDK2AP2P3, TMPO, HUWE1,
TJAP1, NUDT9, NKAP, TBX1, BMF, VMA22, CYREN, PIWIL2, ZKSCAN5, GORAB, ZMYND8, ZNF621, NOP56P1, ZAR1L, YPEL5, IRAG2, TACC3, EXOC7, ANKS6, MPG, PRM1, FHL1, NOXO1, GSC, ZKSCAN3,
FRMD4B, DDX24, H2AX, USB1, TSPYL6, TNIP1, NFXL1, ELOA3P, SP2, SCNN1D, SORBS2, ZXDA, SFPQ, EAPP, TCF20, FBXL19, KRT75, CDC25A, BCL6B, SASH3, TTF2, ADD1, PLK5, BTAF1, RGS8,
ZNF549, CNOT11, LOC646484, C12orf76, MRPL52, DNTT, CDIPTOSP, PARP16, DHX35, DZIP1L, HOMER1, TRA2A, CELF1, ASCL4, KATNIP, SLIRP-OT1, ADPRS, NAP1L4, TAF5L, H2BC3, MBD3L5, DNMT3B, ZCWPW1, HEYL, FUBP3,
SPATC1, MAGEL2, ZNF440, FRA10AC1, ZNF569, LHX2, BCL7C, SNHG32, MCL1, CCNT2, CIZ1, TCF19, GTF3A, PRR14L, CDRT4, MUS81, SAFB2, LRMDA, RBMXL2, HMGN1P36, DCAF6, ARHGAP5, TCF7L2, PAN3, PATL1,
ZNF319, GKAP1, PEAK3, ZNF81, RILPL2, TRRAP, ZNF18, MYBL1, ANKRD36BP2, TERF1, HIVEP2, TSPY3, RRP15, NSMAF, EVPL, AGFG2, RANGRF, CDKN3, PHAX, MUC7, PSG8, WEE1, PLCD3, RBPMS2, SPATA31E1,
PCP2, DEUP1, CPLANE1, SH3BGRL3, LYSMD2, EGR1, ZDHHC14, DDX50, EEF1D, CBX3, ELF3, HMGN3, LOC441239, ARGFX, FLYWCH1, NBPF1, CCDC183, FAM13C, PCSK5, PLEKHM1P1, ALS2, SCAND3, EPS8L2, DNAJC5G, HNRNPA1P52,
DCAF13, ZNF646, SENP6, RCOR3, NRP1, COL4A1, ZNF329, ASXL1, ZNF135, CFAP45, SIX2, FGFR1OP2, LINC01588, RBPJ, ARID4B, DKFZP434E1119, DNAJB13, CTDSPL2, COMMD3, RIPK1, RBMY1A1, ZGRF1, KIAA0753, BSG, CCDC197,
MTHFSD, ADCY5, SYTL1, PMS2P1, TSR1, LOC646674, NAV2, KCNIP2, MIER3, BMS1P1, CIITA, ORC1, SUPT5H, POLE4, PATZ1, L3MBTL4, HNRNPAB, GATA6, MAGED4B, TNRC6A, TCEAL4, SUN2, IRX6, EXOSC3, CAST,
AKAP10, EIF4B, COL13A1, EPPK1, RHBDD1, ANKRD55, ZNF264, STAG3L4, DCLRE1A, ATOSA, ENSA, MNMIP1, CAVIN4, SRSF10, MSANTD4, TP53RK, MLLT1, GUK1, ZNF474, ZFP36L1, RADIL, SPSB3, RNF185, MAP3K11, LLGL1,
LINC01556, SERTAD1, SPATA21, ATOH1, UTP3, KRT14, CCDC144A, SMARCD1, CYRIB, ZNF436, LOC400682, PCP4, HSF1, LGALS9, TBC1D25, DUSP2, TTC28, CT47B1, SLA, MACROD2, ZMAT4, SAXO6, BMS1, ZKSCAN1, MRM2,
SCX, ELAVL4, SYNM, WHRN, NRL, ZNF581, DDA1, SSX9P, DDX27, LOC645553, TRIM61, PRR13, PRECSIT, LRRC75A, MEOX2, CSNK1G3, NEK10, ARL13B, ATF5, BBC3, GTF3C1, RPL6P1, NREP, GET1, RIOK2,
RUFY4, EFHD1, NES, NELFB, ZNF547, STAG2, ANKRD18A, RPL41, SNRPD3, FOXR2, GPS1, FAM225B, TCHH, SNRNP70, CKAP2L, C10orf67, TIGD3, RALY, RPL37P23, TCEAL1, SUPT4H1, DCLRE1C, HES7, SYNCRIP, POGLUT3,
DDB2, MXD3, LOC283710, DEK, BARD1, DPY30, ZNF879, TMEM247, TRIM32, BICDL1, MLIP, TRIM15, CSTL1, COL4A4, LINC03033, SNED1, ANXA1, RPL24, SSH1, MRAP, GSDMB, SMC2, HOXD9, ELL, PARD6A,
ARL13A, CRTC2, NGDN, KIF12, LOC642335, RASA4CP, MSC, ESR1, CCDC74B, RABGAP1L, ZNF598, GPATCH3, ZBTB40, SNAP25, POLR2M, TRIM16, C12orf42, TFCP2, PDCD2, HCG9, ZFP69, HNRNPA1P66, RPL37, LOC646012, FGF13,
TRAF4, H2AC14, CHTF18, STIL, CEBPZ, FBXO4, ZSWIM5, DCDC2B, RBMS3, CRAMP1, NFIC, FAM27B, CHFR, RMDN2, KIF1B, NETO2, PPM1H, TMEM40, TAB3, PPM1D, PIBF1, ZNF134, OXR1, ESRRB, SRSF7,
AMER3, HMCES, TOR4A, SH3RF3, AFF2, HAUS8, PDE4C, EVX1, OPHN1, PARP9, OSR2, CHD4, SPIN3, DTL, ZNF100, HELQ, JRK, INPP4A, LOC150776, ZNF638, SAMD11, RALGPS1, ABI2, RFLNB, LEF1,
KIF13A, PRDM10-DT, SETD6, LOC202181, HNRNPA1L2, ZNF324B, TDRD9, PAGE4, ZNF565, UBR4, ETV2, WIPF1, CCNH, FAM222B, IGSF5, IMP3, CDX1, PTPN20, NKX1-2, RPS26P50, ALKBH6, NR4A3, ZNF680, PKNOX1, RPS6,
PPP2R2D, NCOA1, USF1, RAI14, CPXCR1, NPAS4, SIRT7, RERE, L3MBTL1, ABTB2, NOLC1, PLEKHG5, RUSC1-AS1, DUX4L7, RLIM, MIR3976HG, PSMA1, RNF126, CUX2, CACNB2, SMG9, SGSM2, KCTD18, PTGES3P1, HDAC5,
PCLO, ANKS4B, SH3TC2, ANP32E, RPS7P3, INSM2, PPP1R1B, NEMF, TMEM183A, LBX1, KRT26, SIX1, VXN, SBK1, CFDP1, PLCB1, BRD3, ANKRD13C, ARHGAP15, CNOT2, DHX30, MYF5, PEX6, ZDHHC11B, NXT2,
ELOB, SPATA22, PALMD, RPS6KC1, PRDM6, MAPKAP1, SAMD7, ZFP37, ZFYVE28, TBC1D2B, MTF1, RHBDF1, MYH7B, ZNF528, C10orf90, LIAT1, LARP1, FBLIM1, KCTD12, PCBP3, KLC1, MCM9, ZNF518A, FAM110B, MAP1LC3B2,
ST13P18, AMOT, SMARCD2, THRB-AS1, SNTB1, ZNF831, JMJD1C-AS1, CPEB3, ZNF215, RNF125, LOC441155, RCC1, PBX2, LOC653581, RBM23, HCFC2, AP3B1, NCOR2, GOLGA3, MYOM1, WBP2P1, FAM99B, RIMBP3B, RALBP1, XRCC1,
ATAD2, EIF3CL, CWC22, ARRDC2, INCENP, C9orf43, KLF1, OTP, PHLDB3, ANXA5, LOC93463, PNCK, NAA38, CCDC171, BRAF, POTEI, ZNF568, MED8, ZNF428, ITGB3BP, TMEM266, TAF15, RC3H2, ONECUT2, NFATC2,
ZNF22, IRF3, GLI4, CHIT1, DZANK1, TTTY14, SFMBT2, PARD6G, MN1, TNFRSF10C, NTHL1, DHX29, SREBF2, MDM2, MORF4, SETD2, MECOM, POLR2E, NBPF9, PLCL1, KRT2, WASH6P, ZNF416, ARFGAP1, NOP53,
ZNF268, ZNF679, GREB1L, RPS26P2, KIF26B, BTBD17, PI4K2B, KCNAB1, SRSF5, GZF1, FLJ13224, SKIC2, USP21, ANAPC1, STARD5, FBXO43, TRAK2, SDK1, FOXJ3, ZNF734P, EEIG1, DNAAF5, ZNF790, ZFHX2, MMACHC,
LARP4B, EVA1C, FGD2, MAGEF1, CRYGC, ARID2, NEBL, C19orf44, RAD21L1, FHIP1B, EIF3G, CEP68, SPANXC, TEX2, GOLGA6B, MAP3K12, ZNF527, ITPKA, HMX3, ZNF507, FNBP1L, ZFP1, RPP25L, SAP130, RFXAP,
NAP1L5, H1-0, CCDC81, BRD4, SGO1, KCTD4, MUM1, RPAP1, ANXA2R, DMRTA1, CHTOP, SOX30, SCMH1, SLC28A1, ZNF888, ATM, LOC645086, FEZF1, ZNF730, KIAA1549, ZNF534, KAT6A, DIAPH1, SPATA13, HCG22,
YTHDF2, HOXA4, ENKD1, CENPU, CTDSP2, ZNF529, ZNF33A, TBC1D17, FOXF1, HAX1, HNRNPA3, HES6, NOL7, EGFLAM, ZNF286A, MAGEB6B, POLR3D, TFAM, COMMD1, VAT1, SIX6, RPL17, REXO1L6P, HOATZ, DMRTA2,
HMGB2, CSRNP2, C1orf105, UBE3C, LASP1, PMS2P3, PCGF1, CEMP1, NKD1, RAG1, NDC80, HIPK1, ZNF705A, ZBTB47, ZNF561, BICRA, DIMT1, COBLL1, CDK11B, NDE1, HES5, EAF2, C11orf86, TNFRSF8, SF3B4,
CCDC162P, MLXIP, HOXC11, REXO4, TTC7B, PER3, CFAP92, CDY2B, ZNF154, USP8, DENND2B, SSBP3, NUP58, BSN, PRRC2B, ZNF518B, SNTN, CFAP100, CCDC116, STRADB, SBF1, MYCN, NCCRP1, MKX, TSPYL2,
BFSP2, BARX1, DNAJC8, RIN2, CCDC167, NUP98, ARHGAP31, ZNF114, EOMES, PABPC4, RRP1, PELI3, KANK3, RPRD2, ZNF606, VCF1, CCDC150, ABTB3, TMF1, FBXO7, AKAP4, STARD9, ZNF189, RPS26, LOC392364,
CENPVL3, TNS1, BRME1, GALT, PRPF18, LOC441666, SMAP2, LDB3, CCDC137, ACACA, EMX2, BEX4, HAUS5, CLTA, RPS26P28, LSG1, PLK4, PURB, NFKBIB, TPH2, LSM1, SAGE1, MEI1, INTS6, SNAPIN,
LOC646862, GPANK1, MYO9A, NUDT1, FHAD1, ZNF80, WWC2, ARMC7, POM121L3P, UBA7, CDH26, FAM161A, RBM38, P4HTM, ORC2, SERTAD4, SOX3, ATXN1L, GTSE1, ARHGAP36, TCEANC, PLXNB2, LOC653380, TBC1D10A, RGPD3,
RPL26, PRDM2, BICD2, PSTK, DTWD2, LINC00607, ECT2, PAX2, MARK4, CNTLN, SOX5, PGBD1, AKR1B10P2, TRIM27, GPS2, MEX3C, CDC23, MYOCD, DIS3L2, AMER2, CCDC86, DEF8, BDNF, ANKLE1, FTHL18P,
SALL2, ANKRD26P1, ESYT3, H2AJ, ZKSCAN2, RPL29P33, RIPOR1, WT1, ZNF501, NCOA5, ZNF85, NFRKB, TPPP3, LOC441081, MAGI1, NR2E1, BEX1, CIRBP-AS1, NFATC1, BLNK, VHL, PTF1A, DCAF12L1, MDC1, HAUS7,
LOC642574, EGR4, ZNF479, DPF2, CRX, PRPF3, GARRE1, ARHGAP33, PPP1R17, VRTN, EEF1B2P5, MED6, FAM90A8, COLEC12, HOXD11, ZNF641, CSRP3, TAF4, TOPORS, GREB1, PPARA, NAIF1, HRES1, ZNF799, NLRP6,
C2orf81, RPL37P6, PUS1, TEX14, POLR2D, AMD1, SMARCC1, LRRC59, MNAT1, KLF13, FAM90A1, ANKRD40CL, PHLDB2, ZNF98, TNNT2, CCDC62, DDX56, CEND1, CDK19, HDAC8, RNF114, SNRNP48, CCDC160, IQSEC3, MYO5B,
APOBEC3F, ZNF391, HIPK2, SYDE2, PTGER4P2-CDK2AP2P2, TNPO3, NOTO, SALL1, PLCG1, TMEM74, LOC645967, ZNF483, NSUN2, MRNIP, POLR2I, PDRG1, BCL11A, PRMT3, KATNAL1, HSF5, P2RY11, RCOR2, DHX33, CWF19L2, ECSCR,
SPIRE2, TAGLN, HIPK3, ENAH, PSMA5, AGAP4, POF1B, KRT18P51, ALPK2, FAM74A4, ARC, GINS3, NOA1, SMAD9, ODF2, SPRR2G, BMP2K, DMRTC2, CDKN1A, NKX1-1, GPR137C, POLR1D, CCDC127, DDX21, FAM120C,
TIGD5, GTF2A1L, FOXI3, CSRNP3, H2BC13, NFE2, OTX2, CDKN1B, NUP153, FOXS1, A1CF, EPS8L1, HOXB6, LRRC31, AARD, SIX5, HNRNPA1P7, CDC14B, CACNB3, HECW1, MAPK8IP3, TTC9B, FRG2, CCDC7, ARHGEF18,
ZBTB32, STK40, PCGF6, AMER1, TUT4, TRIM77, NR3C2, SYNPO2L, HOXA9, TUBGCP3, LINC00664, MAX, HMGN2, NAT16, TMEM184C, MBD1, TAOK2, UBR1, DENND4A, HNRNPCL1, SMARCD3, EMSY, DNPH1, ATAD3C, MTUS1,
SSX1, MAP3K10, SERBP1, RHPN1, ABRAXAS2, ZNF205, LELP1, HOXC9, TACC1, NVL, CRIPT, NKTR, ISCA1P1, RASSF3, PMFBP1, NXF1, HNRNPA1P8, DVL3, ZNF841, TNP2, SLFNL1, OGFOD3, DLG5, MAGEB3, PLCB2,
RPAP2, SPMIP10, CARHSP1, TPD52L2, ZNF91, RBM45, FAM135A, TCF7, WDR12, DIDO1, LOC390876, FAM9B, OFD1, DUSP5, CDK11A, FRMPD3, CLASP1, DYRK2, TLX1, MED15, DPP9, CWC27, METTL26, VCX, NOTCH2,
CREBZF, ZNF548, AGAP11, DLGAP3, GFI1B, DTX3L, SDHAP1, FEN1P1, MAP3K2, TSPY4, ZNF239, NAA11, CEP57L1, WBP1L, LOC102724334, SDK2, USP17L5, POLR3H, CTNND1, IKZF2, LOC400099, HIPK4, KIF1C, C8orf34, ARHGAP11B,
PABPC3, C8orf48, RPL4, GARIN1B, FAM90A22, ESPN, KNDC1, ADARB2, NFATC4, MRPL53, HEATR9, ADAD1, NPIPB3, CHD6, DCUN1D3, USP42, ZBP1, VPS37A, LOC344065, LOC649330, MYO18A, C7orf33, FAM135B, DDX39B, FYB2,
MYNN, SYNE1, NCBP2, GTF2E1, SKA2P1, ADNP2, RETREG3, ZIK1, RP1L1, RIMS3, CAMSAP1, KRTAP4-11, TRIM47, RTN4, EDC4, HMGN2P46, BANF2, HLX, RBM22, ZNF524, ZNF275, SLBP, PPP1R9A, ZBTB16, RPS18P12
